# abnormality of vision

Organism: Homo sapiens
Source: Harmonizome dataset HPO Gene-Disease Associations
Set type: phenotype
Association: gene-phenotype associations by mapping disease genes to disease phenotypes
Measurement: association by data aggregation

Abnormality of eyesight (visual perception). (Human Phenotype Ontology, HP_0000504)

Genes (582):
AAAS, ABCA1, ABCA4, ABCC6, ABCD1, ACOX1, ACTB, ACVRL1, ADA2, ADAM9, ADAMTS10, ADAMTSL4, ADGRV1, ADRA2B, AHI1, AIMP1, AIPL1, AIRE, ALDH3A2, ALG3, ALMS1, AMACR, AMPD2, ANKH, ANKRD11,
ANOS1, ANTXR1, AP3B1, ARL2BP, ARL6, ARX, ASNS, ASPA, ATIC, ATP1A2, ATRX, ATXN3, ATXN7, B3GALNT2, B3GAT3, B3GLCT, BAZ1B, BCOR, BDNF, BEST1, BLOC1S3, BMP4, BRAF, BRCA2, BRIP1,
BTD, C19orf12, C1QTNF5, C4A, CA2, CA4, CABP4, CACNA1A, CACNA1D, CACNA1F, CACNA2D4, CALR, CAPN5, CASK, CBS, CC2D2A, CDH23, CDH3, CDHR1, CEP164, CEP290, CEP41, CERKL, CFAP418, CFH,
CHD7, CHM, CHMP1A, CHN1, CHST6, CIB2, CISD2, CLCN2, CLCN7, CLIP2, CLN3, CLN5, CLN6, CLN8, CLRN1, CNGA1, CNGA3, CNGB1, CNGB3, CNNM4, CNTN2, COL11A1, COL18A1, COL2A1, COL4A1,
COL7A1, COL9A1, COL9A2, COL9A3, COQ2, COX7B, CRB1, CRX, CRYAA, CRYGC, CTC1, CTLA4, CTNS, CTSD, CYP4V2, DCN, DDB2, DHDDS, DOCK7, DPM1, DRD5, DUSP6, EARS2, EDNRA, EIF2B1,
EIF2B2, EIF2B3, EIF2B4, EIF2B5, ELN, ELOVL4, ENG, EPM2A, ERCC1, ERCC2, ERCC4, ERCC5, ERCC6, ERCC8, ERF, EYS, FAM161A, FANCA, FANCB, FANCC, FANCD2, FANCE, FANCF, FANCG, FANCI,
FANCL, FANCM, FARS2, FBN1, FEZF1, FGF10, FGF17, FGF8, FGFR1, FGFR2, FGFR3, FH, FKRP, FKTN, FLRT3, FLVCR1, FOXC2, FOXRED1, FRAS1, FREM2, FRMD7, FSCN2, FXN, FZD4, GABRD,
GALC, GATA2, GDF2, GDF3, GDF6, GJA1, GJB2, GJB6, GM2A, GMPPA, GMPPB, GNAQ, GNAS, GNAT1, GNAT2, GNPTAB, GNPTG, GPR143, GPR179, GRIP1, GRK1, GRM6, GRN, GTF2I, GTF2IRD1,
GUCA1A, GUCA1B, GUCY2D, HARS1, HBB, HCCS, HESX1, HEXA, HEXB, HLA-B, HLA-DPB1, HPS1, HPS3, HS6ST1, HSD17B4, HSD3B7, HSPG2, IDH3B, IFT140, IFT172, IGBP1, IKBKG, IL10, IL12B, IL12RB2,
IL17RD, IL23R, IMPDH1, IMPG1, IMPG2, INPP5E, INVS, IQCB1, JAK2, KCNA1, KCNAB2, KCNJ13, KCNV2, KCTD7, KIF11, KISS1R, KIZ, KLHL7, LAMA1, LAMB2, LAMP2, LARGE1, LCA5, LEMD3, LIMK1,
LMNB1, LRAT, LRIT3, LRMDA, LRP2, LRP5, LTBP2, LYST, MAK, MAPK8IP3, MAPT, MBD5, MBTPS2, MC1R, MCOLN1, MEFV, MERTK, MFN2, MFSD8, MIR184, MITF, MKS1, MLH1, MLX, MMACHC,
MMP1, MPL, MSH2, MSH6, MT-CO1, MT-CO2, MT-CO3, MT-CYB, MT-ND1, MT-ND2, MT-ND4, MT-ND5, MT-ND6, MT-TE, MT-TF, MT-TH, MT-TK, MT-TL1, MT-TQ, MT-TS1, MT-TS2, MT-TW, MTFMT, MTR, MTRFR,
MTRR, MTTP, MVK, MYO7A, NAA10, NAGA, NBAS, NDP, NDRG1, NDUFA1, NDUFA11, NDUFAF1, NDUFAF2, NDUFAF3, NDUFAF4, NDUFAF5, NDUFB3, NDUFB9, NDUFS1, NDUFS2, NDUFS3, NDUFS4, NDUFS6, NDUFV1, NDUFV2,
NEK2, NEU1, NF2, NHLRC1, NHS, NMNAT1, NOD2, NOTCH3, NPHP1, NPHP3, NPHP4, NR2E3, NR2F1, NRL, NSMF, NUBPL, NYX, OAT, OCA2, OCRL, OFD1, OPA1, OPA3, OPN1LW, OPN1MW,
OPN1SW, OTX2, PALB2, PAX2, PAX6, PCARE, PCDH15, PCNA, PCYT1A, PDE6A, PDE6B, PDE6C, PDE6G, PDE6H, PDSS2, PDZD7, PEPD, PEX1, PEX10, PEX11B, PEX12, PEX13, PEX14, PEX16, PEX19,
PEX2, PEX26, PEX3, PEX5, PEX6, PEX7, PGK1, PHF6, PHOX2A, PHYH, PIEZO2, PIGA, PIGT, PIK3R2, PIKFYVE, PITPNM3, PLA2G6, PLCD1, PLG, PLOD1, PMS2, PNPLA6, POC1B, POLA1, POLG,
POLG2, POLH, POLR1C, POLR1D, POMGNT1, POMK, POMT1, POMT2, PORCN, PPT1, PQBP1, PRCD, PRDM16, PRDM5, PRIMPOL, PRNP, PROK2, PROKR2, PROM1, PROS1, PRPF3, PRPF31, PRPF4, PRPF6, PRPF8,
PRPH2, PRPS1, PRTN3, PTCH1, PTEN, PTPN22, RAB18, RAB28, RAB3GAP1, RAB3GAP2, RAD51C, RAX2, RBP3, RBP4, RD3, RDH12, RDH5, RFC2, RGR, RGS9, RGS9BP, RHO, RIMS1, RLBP1, RMRP,
ROM1, RP1, RP1L1, RP2, RP9, RPE65, RPGR, RPGRIP1, RPGRIP1L, RS1, SAG, SALL1, SALL4, SAT1, SCN1A, SCN8A, SCN9A, SDCCAG8, SEMA3A, SEMA3E, SEMA4A, SERPINI1, SETBP1, SFXN4, SH2B3,
SH3BP2, SHANK3, SHH, SKI, SLC19A2, SLC24A5, SLC25A1, SLC25A22, SLC2A1, SLC38A8, SLC39A4, SLC45A2, SLC4A11, SLC52A2, SLC52A3, SLC6A19, SLC7A14, SLX4, SMAD4, SMARCA4, SNRNP200, SNX10, SNX3, SOBP, SOST,
SOX10, SOX2, SOX3, SPATA7, SPG11, SPRY4, SRD5A3, ST14, ST3GAL5, STAT4, STIM1, SUCLA2, SUMF1, TACR3, TACSTD2, TAT, TBC1D20, TBC1D24, TBL2, TBX1, TCF12, TCIRG1, TCOF1, TENM3, TET2,
TFG, TGFB1, TGFBI, THPO, TIMM8A, TLR4, TMEM126A, TMEM138, TMEM216, TMEM231, TMEM237, TMEM67, TMEM98, TNF, TNFRSF11A, TNFRSF1A, TNFSF11, TOPORS, TP53, TP63, TPP1, TREX1, TRPM1, TSEN34, TSFM,
TSPAN12, TTC8, TTPA, TTR, TUB, TUBB3, TUBB4A, TUBGCP6, TULP1, TWIST1, TYR, UCHL1, UNC119, USH1C, USH1G, USH2A, VCAN, VHL, VPS13B, WDR11, WFS1, WHRN, WNT10A, WT1, XPA,
XPC, YAP1, ZFP90, ZFYVE26, ZNF423, ZNF469, ZNF513

Link: http://compbio.charite.de/hpoweb/showterm?id=HP:0000504
